ONECUT2 (one cut homeobox 2)
Homo sapiens, ChEA3 tissue library, ovary

Content: genes co-expressed with the factor in samples of this tissue

Co-expressed genes (300):
TMEM121B, CTB-14A14.1, GS1-111G14.1, HOXD11, NRXN2, NMRK2, PPY2P, LRRC3C, OR2W2P, PCDH8, MXRA5Y, RHBDL1, FOXD4, GPR148, ALX4, CYP26B1, MAG, HNRNPA1P25, RP11-795J1.2, RP13-395E19.2, FOXD4L1, PCDHA1, LRRC4B, TMEM132E, CMTM5,
MRPS21P7, RP11-343C2.9, AC005336.5, PRL, ARX, BCRP3, GRK1, ZNF205, CCDC78, RP11-291O7.1, TNRC18P2, BCAN, PTRH1, MAFIP, OR7E31P, FOXP4, VWFP1, KCNC1, CTD-2302A16.2, CTNNA2, VN1R25P, VASN, ST8SIA2, C1QL4, RP11-335E8.1,
ROR2, AC012358.4, MPPE1P1, ADRA1D, AL034550.1, GPR45, PCDHB18P, SEPHS1P4, CICP7, RP4-612B18.3, ZNF786, CTBP2P8, PAX2, IGLL1, RP11-85L21.5, PYY, TRIL, RP11-882I15.1, AC092162.2, AC009336.19, SLC18A3, SSPOP, GPRC5B, KCP, SLC60A1,
ARMC5, ALK, FLRT1, MCCD1P2, OR2A1, SPATA25, CCDC34, KCNH2, SEMA3G, RP11-49P4.7, SLIT1, DTX1, RP11-666O2.1, PFN3, KCND3, ZNF703, GDF5, USH1G, DNASE1L2, LRRTM1, YAP1P2, CHRNA1, DPYSL4, RP1-137F1.3, C10orf62,
NOTCH3, RBMXL3, PCDHA7, CHTF18, AP000344.4, SLC7A8, RTN4R, CD248, FOXG1, OR2C1, GARS1P1, KRABD3, PDK2, CSAG1, TNRC18, RP11-697E2.12, RP11-215D10.1, PRSS38, GRM4, DNAAF5, FGD1, RP11-66N11.6, AC009517.2, ZNF648, NR5A1,
RP11-424E7.3, MAPK8IP3, OCSTAMP, DVL3, GPR20, H3C6, SCARF2, ABCC2, TPBGL, RP11-690I21.3, SLC29A4P2, TSC2, ZBTB12, SOX21, PCDHA2, RP4-800G7.2, FABP7P2, NELL1, POU2AF2, CES1, CDKL2, RP11-293B20.2, ZNF282, AKR1C3, NTN3,
PDZD4, TMEM108, PCDHA9, FAM166AP6, TTYH3, CSAG4, RP11-618I10.1, PRRT4, INTS1, OAF, UGT1A10, BTBD17, ZNF598, RIBC1, DIO3, CES1P1, NAA60, FGF19, CASKIN1, CLCN7, AKR1C2, AKR1B10, MAGEA12, LGALS9C, MAGEA6,
E4F1, RP11-434D2.11, ATP5MC1P1, SV2C, GS1-600G8.4, TEDC2, WDR24, ZNF212, AKR1C1, ZDHHC20P3, SNHG33, MLST8, GLIS2, CACNG5, PCDHB12, UNKL, DCAF4L2, POU3F1, TELO2, SV2B, RP1-161N10.1, OR2T10, FAM181A, RP11-613H2.1, C1QTNF4,
SOST, SLC27A2, CSTA, CRHR2, MTND3P7, CSPG4P11, KRTAP9-12P, MAMLD1, OR51B3P, RNF157, RP11-736N17.11, ZFYVE9P2, SPSB3, UGT2A3, WDR6, OR7E102P, MPP3, AC138969.4, RP11-460E7.8, VCX3A, RP11-166O4.4, LGALS9B, ARHGEF40, NDFIP1P1, ANXA10,
KIRREL3, FGFR1, OR7E86P, CPXM1, HOXD10, GOLGA2P7, TUBB8P1, DUX4L32, ADAMTS10, RCOR2, CCNF, IGSF3, PKD1P1, RP11-397G17.1, HOXD9, CLDN19, FOXO3B, RP11-704M14.2, LYZL4, RUSF1, SLC13A4, CRAMP1, RAB11B, LA16C-306E5.2, ACTR3BP5,
ACVR1B, TBC1D24, GPER1, NALF2, PTCHD3P2, ESPNL, BEGAIN, POLR2A, B4GALNT4, RIPPLY1, PDIA4, KIAA1549, SAMD11, FMR1NB, LHX1, U82695.9, GFRA3, FAM171A2, SEBOX, ABCB1, CTD-2033D24.2, PLAC9, FGF17, RP11-183E9.2, MEMO1P1,
LCN10, ABCC1, SEPTIN5, RHOXF1P3, DUSP9, SCN5A, DDX54, KLF14, HOMER2P1, CACNA1G, CCDC71, RP13-644M16.4, ADAM11, NPHP4, HNRNPA3P9, GPR135, ELOBP3, NTSR1, TEKT4P2, FBN3, RP11-496I2.7, PTCH1, XAB2, FZD2, H3C12
